Organism: Nakaseomyces glabratus CBS 138
Source: Gene Ontology annotations
Aspect: cellular component
Evidence codes: IEA electronic annotation

Genes annotated directly: located in, IEA (4):
- CAGL0F05467g
- CAGL0L03223g
- CAGL0M10153g
- TUB2 (beta-tubulin)

Further genes annotated to more specific terms (5):
- CAGL0H09438g
- CAGL0I07029g
- CAGL0J01089g
- CAGL0M07898g
- KAR3 (Kar3p)

GO term: spindle microtubule
Any microtubule that is part of a mitotic or meiotic spindle; anchored at one spindle pole.
Identifier: GO:0005876
Parent terms: is a microtubule; part of spindle
Child terms with annotated genes: astral microtubule (3); polar microtubule (1); mitotic spindle microtubule (3)
